# Osteoarthritis

Organism: Homo sapiens
Source: Comparative Toxicogenomics Database

Marker or mechanism genes (95):
- LGALS3 (galectin 3): PMID 34894372
- VDAC2 (voltage dependent anion channel 2): PMID 18784066
- NDUFS8 (NADH:ubiquinone oxidoreductase core subunit S8): PMID 18784066
- NME2 (NME/NM23 nucleoside diphosphate kinase 2): PMID 18784066
- MVP (major vault protein): PMID 18784066
- PLS3 (plastin 3): PMID 18784066
- EDIL3 (EGF like and discoidin domains 3): PMID 18784066
- SCRN1 (secernin 1): PMID 18784066
- BMP4 (bone morphogenetic protein 4): PMID 20008919
- CTSD (cathepsin D): PMID 18784066
- PDCD6IP (programmed cell death 6 interacting protein): PMID 18784066
- GDF5 (growth differentiation factor 5): PMID 18830904, 30664745
- SEC23A (SEC23 homolog A, COPII component): PMID 18784066
- IDH3A (isocitrate dehydrogenase (NAD(+)) 3 catalytic subunit alpha): PMID 18784066
- CLIC4 (CLIC family member 4): PMID 18784066
- ACTB (actin beta): PMID 18784066
- P3H3 (prolyl 3-hydroxylase 3): PMID 18784066
- IL1B (interleukin 1 beta): PMID 21954917, 37943572
- IMMT (inner membrane mitochondrial protein): PMID 18784066
- TGM2 (transglutaminase 2): PMID 18784066
- ADGRG2 (adhesion G protein-coupled receptor G2): PMID 17568789
- SDHA (succinate dehydrogenase complex flavoprotein subunit A): PMID 18784066
- RAN (RAN, member RAS oncogene family): PMID 18784066
- PPP2R1A (protein phosphatase 2 scaffold subunit Aalpha): PMID 18784066
- CXCL2 (C-X-C motif chemokine ligand 2): PMID 15292528
- PDHA1 (pyruvate dehydrogenase E1 subunit alpha 1): PMID 18784066
- SOD2 (superoxide dismutase 2): PMID 15292528, 18784066, 22108257
- AK4 (adenylate kinase 4): PMID 18784066
- VIM (vimentin): PMID 16876394, 18784066
- POU3F3 (POU class 3 homeobox 3): PMID 17568789
- IDH2 (isocitrate dehydrogenase (NADP(+)) 2): PMID 18784066
- EEF2 (eukaryotic translation elongation factor 2): PMID 18784066
- SMAD3 (SMAD family member 3): PMID 21217753, 22772368
- SGCG (sarcoglycan gamma): PMID 17568789
- RCN3 (reticulocalbin 3): PMID 18784066
- TGFB1 (transforming growth factor beta 1): PMID 30664745
- TNFSF15 (TNF superfamily member 15): PMID 30664745
- BMP6 (bone morphogenetic protein 6): PMID 20008919
- ETFA (electron transfer flavoprotein subunit alpha): PMID 18784066
- GLS (glutaminase): PMID 18784066
- DDX3X (DEAD-box helicase 3 X-linked): PMID 18784066
- DAPP1 (dual adaptor of phosphotyrosine and 3-phosphoinositides 1): PMID 18784066
- EZR (ezrin): PMID 18784066
- ACO1 (aconitase 1): PMID 18784066
- GSTK1 (glutathione S-transferase kappa 1): PMID 18784066
- ACAA2 (acetyl-CoA acyltransferase 2): PMID 18784066
- S100A4 (S100 calcium binding protein A4): PMID 16948116
- YWHAQ (tyrosine 3-monooxygenase/tryptophan 5-monooxygenase activation protein theta): PMID 18784066
- PSMB1 (proteasome 20S subunit beta 1): PMID 18784066
- ENO1 (enolase 1): PMID 18784066
- MYH13 (myosin heavy chain 13): PMID 18784066
- SLC2A1 (solute carrier family 2 member 1): PMID 18973239
- CLU (clusterin): PMID 17568789, 18784066
- PPARG (peroxisome proliferator activated receptor gamma): PMID 17568789
- COL1A2 (collagen type I alpha 2 chain): PMID 18784066
- AKR1C1 (aldo-keto reductase family 1 member C1): PMID 18784066
- ATP6V1B2 (ATPase H+ transporting V1 subunit B2): PMID 18784066
- AKR1C2 (aldo-keto reductase family 1 member C2): PMID 18784066
- ISOC2 (isochorismatase domain containing 2): PMID 18784066
- CALCA (calcitonin related polypeptide alpha): PMID 16690336
- HADHA (hydroxyacyl-CoA dehydrogenase trifunctional multienzyme complex subunit alpha): PMID 18784066
- CXCL6 (C-X-C motif chemokine ligand 6): PMID 15292528
- MATN3 (matrilin 3): OMIM 140600
- DPYSL2 (dihydropyrimidinase like 2): PMID 18784066
- COL6A2 (collagen type VI alpha 2 chain): PMID 18784066
- PLCD1 (phospholipase C delta 1): PMID 18784066
- NDUFV1 (NADH:ubiquinone oxidoreductase core subunit V1): PMID 18784066
- ATP1A3 (ATPase Na+/K+ transporting subunit alpha 3): PMID 18784066
- PTGS2 (prostaglandin-endoperoxide synthase 2): PMID 32004530
- HIBCH (3-hydroxyisobutyryl-CoA hydrolase): PMID 18784066
- OPA1 (OPA1 mitochondrial dynamin like GTPase): PMID 18784066
- TRAP1 (TNF receptor associated protein 1): PMID 18784066
- DPEP1 (dipeptidase 1): PMID 30664745
- ASPN (asporin): OMIM 607850
- CTSK (cathepsin K): PMID 30664745
- SDCBP (syndecan binding protein): PMID 18784066
- ESD (esterase D): PMID 18784066
- RUNX2 (RUNX family transcription factor 2): PMID 20008919
- TXNRD1 (thioredoxin reductase 1): PMID 18784066
- MSN (moesin): PMID 18784066
- ALDH1A2 (aldehyde dehydrogenase 1 family member A2): PMID 24728293
- GAPDH (glyceraldehyde-3-phosphate dehydrogenase): PMID 18784066
- TFPI2 (tissue factor pathway inhibitor 2): PMID 15292528
- FTL (ferritin light chain): PMID 18784066
- COL2A1 (collagen type II alpha 1 chain): PMID 16189708, 9061443
- COMP (cartilage oligomeric matrix protein): PMID 7670472
- PLOD2 (procollagen-lysine,2-oxoglutarate 5-dioxygenase 2): PMID 18784066
- TRIM2 (tripartite motif containing 2): PMID 17568789
- TRPV4 (transient receptor potential cation channel subfamily V member 4): PMID 21964574
- FGF18 (fibroblast growth factor 18): PMID 30664745
- LTBP3 (latent transforming growth factor beta binding protein 3): PMID 11790802, 12379497
- AGER (advanced glycosylation end-product specific receptor): PMID 16948116
- FRZB (frizzled related protein): OMIM 165720
- CHI3L1 (chitinase 3 like 1): PMID 18784066
- CLIC1 (CLIC family member 1): PMID 18784066

Identifier: MESH:D010003
